microRNA set: COX10
Species: Homo sapiens
Database: miEAA, NPInter mature

microRNAs (10):
- hsa-miR-2276-3p
- hsa-miR-1260b
- hsa-miR-532-3p
- hsa-miR-4292
- hsa-miR-570-3p
- hsa-miR-1260a
- hsa-miR-580-3p
- hsa-miR-3160-3p
- hsa-miR-3192-5p
- hsa-miR-409-3p
